Organism: Schizosaccharomyces pombe
Source: Gene Ontology annotations
Aspect: molecular function
Evidence codes: IEA electronic annotation

Genes annotated directly (1):
- ncb2 (transcription corepressor): enables, IEA

Further genes annotated to more specific terms (54):
taf12, bdp1, sfc6, taf7, rrn11, mot1, sfc2, pmh1, bur6, ssl1, mcs2, taf51, spp27, rad15, taf1, acr1, taf10, taf3, tfb2, tfb5, brf1, taf5, tfa1, toa2, rrn3,
sfc7, rrn10, sfc9, mcs6, rrn7, hmo1, tbp1, taf8, sfc3, tfg3, toa1, taf6, tfg2, taf13, tfa2, rrn5, tfb1, sfc4, taf2, sua7, rrn6, tfg1, sfc1, taf9, tfb4,
taf4, ubp8, ptr8, taf11

GO term: general transcription initiation factor activity
A molecular function required for core promoter activity that mediates the assembly of the RNA polymerase holoenzyme at promoter DNA to form the pre-initiation complex (PIC). General transcription factors (GTFs) bind to and open promoter DNA, initiate RNA synthesis and stimulate the escape of the polymerase from the promoter. Not all subunits of the general transcription factor are necessarily present at all promoters to initiate transcription. GTFs act at each promoter, although the exact subunit composition at individual promoters may vary.
Identifier: GO:0140223
Synonyms: basal transcription factor activity; general transcription factor activity; GTF activity
Parent terms: is a molecular_function
Child terms with annotated genes: RNA polymerase III general transcription initiation factor activity (10); RNA polymerase I general transcription initiation factor activity (10); RNA polymerase II general transcription initiation factor activity (37)
